Set: GOBP_REGULATION_OF_TRANSCRIPTION_REGULATORY_REGION_DNA_BINDING
Species: Mus musculus
Database: MSigDB 2026.2.Mm, GO biological process
Description: regulation of transcription regulatory region DNA binding
Exact source: GO:2000677

Members (7):
Zbtb7a, Pou4f2, Sox11, Foxc1, Pou4f1, Gata3, Id2
